GOBP_REGULATION_OF_ENDOSOME_TO_PLASMA_MEMBRANE_PROTEIN_TRANSPORT
Homo sapiens, MSigDB 2026.2.Hs, GO biological process

regulation of endosome to plasma membrane protein transport

Exact source: GO:1905749

Members (5):
ARHGAP44, AKAP5, GRIPAP1, ALDH7A1, ZDHHC2
